Organism: Drosophila melanogaster
Source: Alliance of Genome Resources curated wild-type expression

Genes expressed here (8):
- Gr22b (Gustatory receptor 22b): (third instar larval stage, in situ reporter) PMID:27486388
- Gr28a (Gustatory receptor 28a): (third instar larval stage, in situ reporter) PMID:27486388
- Gr33a (Gustatory receptor 33a): (third instar larval stage, in situ reporter) PMID:27486388
- Gr39a (Gustatory receptor 39a): (third instar larval stage, in situ reporter) PMID:27486388
- Gr39b (Gustatory receptor 39b): (third instar larval stage, in situ reporter) PMID:27486388
- Gr66a (Gustatory receptor 66a): (third instar larval stage, in situ reporter) PMID:27486388
- Gr93c (Gustatory receptor 93c): (third instar larval stage, in situ reporter) PMID:27486388
- Gr93d (Gustatory receptor 93d): (third instar larval stage, in situ reporter) PMID:27486388

Structure: larval posterior pharyngeal gustatory receptor neuron PP4
Gustatory receptor neuron PP4 of the larval posterior pharyngeal sense organ. There is one of these cells per hemisphere and it expresses Gr33a, Gr66a, Gr28a, Gr22b, Gr39a.a and Gr39b.
Identifier: FBbt:00047443
Synonyms: GRN PP4; larval gustatory receptor neuron of the hypopharyngeal organ PP4
Parent terms: is a larval gustatory receptor neuron of the posterior pharyngeal sense organ
